negative regulation of interleukin-23 production
Bos taurus, Gene Ontology annotations

Any process that stops, prevents, or reduces the frequency, rate, or extent of interleukin-23 production.

Identifier: GO:0032707
Synonyms: down regulation of interleukin-23 production; down-regulation of interleukin-23 production; downregulation of interleukin-23 production; negative regulation of IL-23 production
Parent terms: is a negative regulation of cytokine production; is a regulation of interleukin-23 production
Regulates: negatively regulates interleukin-23 production
Aspect: biological process
Evidence codes: IEA electronic annotation

Genes annotated directly (1):
- RAC1 (Rac family small GTPase 1): involved in, IEA
